Organism: Arabidopsis thaliana
Source: Gene Ontology annotations
Aspect: biological process
Evidence codes: IEA electronic annotation; IMP mutant phenotype

Genes annotated directly (6):
- CSN6B: acts upstream of or within, IMP PMID:17307927 | involved in, IEA
- CSN5A: acts upstream of or within, IMP PMID:17307927 | involved in, IEA
- CSN6A: acts upstream of or within, IMP PMID:17307927 | involved in, IEA
- CSN5B (COP9-signalosome 5B): acts upstream of or within, IMP PMID:17307927 | involved in, IEA
- FUS5 (Proteasome component (PCI) domain protein): acts upstream of or within, IMP PMID:17307927
- COP9: acts upstream of or within, IMP PMID:17307927 | involved in, IEA

GO term: COP9 signalosome assembly
The aggregation, arrangement and bonding together of a set of components to form a COP9 signalosome.
Identifier: GO:0010387
Parent terms: is a protein-containing complex assembly
